positive regulation of clathrin-dependent endocytosis
Homo sapiens, miEAA, miRPathDB GO Biological process mature

microRNAs (2):
hsa-miR-130a-3p hsa-miR-92a-3p
